Organism: Homo sapiens
Source: Human Phenotype Ontology gene annotations

Genes with this phenotype in their diseases (36):
- ACTB (actin beta): Baraitser-Winter cerebrofrontofacial syndrome (ORPHA:2995, very frequent)
- ACTG1 (actin gamma 1): Baraitser-Winter cerebrofrontofacial syndrome (ORPHA:2995, very frequent)
- AHDC1 (AT-hook DNA binding motif containing 1): AHDC1-related intellectual disability - obstructive sleep apnea - mild dysmorphism syndrome (OMIM:615829, 2/6)
- ALX3 (ALX homeobox 3): frontorhiny (OMIM:136760)
- ARSL (arylsulfatase L): Brachytelephalangic chondrodysplasia punctata (ORPHA:79345, frequent)
- ASXL3 (ASXL transcriptional regulator 3): Bainbridge-Ropers syndrome (OMIM:615485, 1/1)
- B3GLCT (beta 3-glucosyltransferase): Peters plus syndrome (ORPHA:709, very frequent)
- CENPF (centromere protein F): Stromme syndrome (OMIM:243605)
- CHST14 (carbohydrate sulfotransferase 14): Ehlers-Danlos syndrome, musculocontractural type 1 (OMIM:601776, 5/5)
- CNTNAP2 (contactin associated protein 2): cortical dysplasia-focal epilepsy syndrome (OMIM:610042, 1/43)
- CREBBP (CREB binding lysine acetyltransferase): Rubinstein-Taybi syndrome due to CREBBP mutations (OMIM:180849, 1/1); Menke-Hennekam syndrome (ORPHA:592574, frequent); Menke-Hennekam syndrome 1 (OMIM:618332, 14/24)
- CTCF (CCCTC-binding factor): CTCF-related neurodevelopmental disorder (ORPHA:363611, occasional)
- DNMT3A (DNA methyltransferase 3 alpha): Tatton-Brown-Rahman overgrowth syndrome (OMIM:615879, 1/1); Tatton-Brown-Rahman syndrome (ORPHA:404443, very rare)
- ELFN1 (extracellular leucine rich repeat and fibronectin type III domain containing 1): Dursun-Ozgul neurodevelopmental syndrome (OMIM:621344, 2/2)
- EP300 (EP300 lysine acetyltransferase): Rubinstein-Taybi syndrome due to CREBBP mutations (OMIM:180849, 1/1)
- ERF (ETS2 repressor factor): Chitayat syndrome (OMIM:617180)
- FILIP1 (filamin A interacting protein 1): neuromuscular disorder, congenital, with dysmorphic facies (OMIM:620775, 1/5)
- KCNH1 (potassium voltage-gated channel subfamily H member 1): Temple-Baraitser syndrome (OMIM:611816, 5/6)
- KCTD1 (potassium channel tetramerization domain containing 1): scalp-ear-nipple syndrome (OMIM:181270, occasional)
- KDM6A (lysine demethylase 6A): Kabuki syndrome (ORPHA:2322, very frequent); Kabuki syndrome 2 (OMIM:300867, 2/3)
- KMT2A (lysine methyltransferase 2A): Wiedemann-Steiner syndrome (OMIM:605130, 2/4)
- KMT2D (lysine methyltransferase 2D): Kabuki syndrome (ORPHA:2322, very frequent)
- LMBR1 (limb development membrane protein 1): Laurin-Sandrow syndrome (ORPHA:2378, frequent)
- MAB21L1 (mab-21 like 1): Cerebello-oculo-facio-genital syndrome (ORPHA:495875, occasional)
- MAN2C1 (mannosidase alpha class 2C member 1): congenital disorder of deglycosylation 2 (OMIM:619775, 2/5)
- MBD5 (methyl-CpG binding domain protein 5): intellectual developmental disorder, autosomal dominant 1 (OMIM:156200, 1/2)
- NAA10 (N-alpha-acetyltransferase 10, NatA catalytic subunit): Ogden syndrome (OMIM:300855, 1/8); Ogden syndrome (ORPHA:276432, occasional)
- NALCN (sodium leak channel, non-selective): congenital contractures of the limbs and face, hypotonia, and developmental delay (OMIM:616266, 14/14); Congenital limbs-face contractures-hypotonia-developmental delay syndrome (ORPHA:562528, frequent)
- NOS3 (nitric oxide synthase 3): Moyamoya Disease 8 (OMIM:621469, 1/2)
- PPP2R3C (protein phosphatase 2 regulatory subunit B''gamma): XY type gonadal dysgenesis-associated anomalies syndrome (ORPHA:1770, frequent)
- SCNM1 (sodium channel modifier 1): orofaciodigital syndrome 19 (OMIM:620107, 1/4)
- SHH (sonic hedgehog signaling molecule): holoprosencephaly 3 (OMIM:142945)
- TAF4 (TATA-box binding protein associated factor 4): intellectual developmental disorder, autosomal dominant 73 (OMIM:620450, 1/1)
- THOC2 (THO complex subunit 2): arthrogryposis multiplex congenita-7, X-linked (OMIM:301127, 1/1)
- THUMPD1 (THUMP domain 1 NAT10 acetyltransferase adaptor): neurodevelopmental disorder with speech delay and variable ocular anomalies (OMIM:619989)
- TWIST1 (twist family bHLH transcription factor 1): Sweeney-Cox syndrome (OMIM:617746, 1/2)

Phenotype: Short columella
Reduced distance from the anterior border of the naris to the subnasale.
Identifier: HP:0002000
Synonyms: Columella, short; Decreased length of columella
Parent terms: is a Abnormal columella morphology
